microRNA set: MAPKAPK2
Species: Homo sapiens
Database: miEAA, miRTarBase mature

microRNAs (50):
hsa-miR-6778-5p, hsa-miR-6756-5p, hsa-miR-615-3p, hsa-miR-1253, hsa-miR-6757-3p, hsa-miR-4651, hsa-miR-608, hsa-miR-4763-3p, hsa-miR-5001-5p, hsa-miR-6081, hsa-miR-1231, hsa-miR-4789-3p, hsa-miR-6827-5p, hsa-miR-1207-5p, hsa-miR-4492, hsa-miR-5591-5p, hsa-miR-4720-5p, hsa-miR-8485, hsa-miR-3128, hsa-miR-632, hsa-miR-4468, hsa-miR-6726-5p, hsa-miR-6782-5p, hsa-miR-6090, hsa-miR-4799-3p,
hsa-miR-1233-5p, hsa-miR-6820-5p, hsa-miR-762, hsa-miR-4300, hsa-miR-3196, hsa-miR-193b-3p, hsa-miR-124-3p, hsa-miR-1229-3p, hsa-miR-16-5p, hsa-miR-15b-5p, hsa-miR-15a-5p, hsa-miR-3680-5p, hsa-miR-6868-5p, hsa-miR-920, hsa-miR-1909-3p, hsa-miR-195-5p, hsa-miR-6766-5p, hsa-miR-483-5p, hsa-miR-324-5p, hsa-miR-8064, hsa-miR-5588-5p, hsa-miR-6722-3p, hsa-miR-4288, hsa-miR-483-3p, hsa-miR-4498
